Transcription factor: RARA (retinoic acid receptor alpha)
Species: Homo sapiens
Database: ChEA3 tissue library, innate immunity
Content: genes co-expressed with the factor in samples of this tissue

Co-expressed genes (300):
MIDN, ZNF628, TLE3, RIN3, KLF10, NRARP, USP36, NR4A1, ZNF865, RFX1, PRMT2IP, PER1, ZXDC, GZF1, KLF16, ICOSLG, MNT, VPS37B, FBRS, ZNF331, ZFP36, ERF, SETD1A, RNF166, RP11-253I19.4,
TMC8, SH3BP2, SH2B3, ARRDC2, NR4A2, SH3TC1, ARHGEF1, ANKRD13D, MAP2K7, FMNL1, BRPF1, ZBTB7A, SLC10A3, ZNF503, ZNF668, STX1A, AKIRIN2, MEF2D, TGFB1, RELT, RCC2, NAB2, NFKBID, LY6G5B, UBALD1,
SPI1, NCOR2, FOSB, CSNK1G2, ATXN2L, HIC1, EXOC3, MAP1S, SF1, RNF44, GRK2, GATAD2A, PER2, CHKA, SH3GL1, ZYX, CARD19, PIP4P1, EFHD2, FGFRL1, ZNF703, HSF1, AMPD2, CLASRP, UTF1,
AIFM3, FBRSL1, PPRC1, WAS, BICRA, LTB4R2, FAM229A, SSBP4, PLEKHM1P1, PPAN-P2RY11, LPAR2, BHLHE40, ENHO, REXO1, C1orf162, TAMALIN, ABHD17A, CRTC2, ZNF787, FOSL1, COTL1, CERK, ATF4, FOXP4, C3orf62,
SF3A2, CRTC1, TRMT6, PRR14, SUPT6H, KCND1, PDE2A, SYTL1, NRROS, DHX34, RGL2, RP13-104F24.3, MRPL37P1, SRRT, DENND4B, CTDSP1, AKNA, LIMD2, PLEKHM1, SH3BP1, DCAF15, LYL1, PPM1F, FCHSD1, BCL7B,
EML3, TYK2, KCNAB2, PWWP2B, ZNF516, PPIF, MAPK8IP3, PPP1R12C, TRIB1, TMEM259, MBD6, BIN1, CIC, RCOR1, CSNK1D, JARID2, MT-ND1, LRCH4, LRP5L, PLCB2, SETD1B, E2F4, RASAL3, GSK3A, CHMP1B,
THBD, MOB3A, HBEGF, RP11-168J18.6, SCAMP4, TATDN2, SACK1G, ATG4B, MKNK2, TFEB, DAZAP1, NOP53, TRERF1, PARVG, CA5BP1, ZNF646, CBARP, MIER2, RASAL1, SSU72, DENND1C, BRD4, TEPSIN, KCNQ1, EEPD1,
RXRA, KMT5A, FAM78A, PHACTR1, GALR2, JUND, PURB, MS4A4E, PLEC, HPCAL1, C17orf107, TNFRSF12A, ID1, RPL28, SH2B1, KLHL17, CAPN15, ZNF335, PHETA1, KMT2B, KDM6B, FBXW4P1, PABPN1, USP4, RPS2,
EME2, EEIG2, NR1H2, RREB1, DAGLB, MTCO1P42, ATP6V0C, ARF6, CHERP, ZMIZ1, NACC1, TAF10, ZBTB7B, ARHGDIA, RASGRP4, OXCT2P1, GABARAPL1, SLC25A6, SH2B2, SAP25, TTC7A, RASA4, PCBP1, MT-CO2, PPP1R37,
ERVK3-1, MYADM, ABC13-47488600E17.1, FHOD1, BAHD1, DEDD2, RNPEPL1, DOK2, REEP4, FIZ1, KLF4, CSNK2B, GGA1, FCHO1, HIVEP3, RBM38, SNAPC4, ZNF469, BAIAP2, NFIC, CORO7, DDX39B, STK10, TNK2, CNOT3,
LMTK1, ADAT3, RRN3P2, EGR1, SLC12A9, ST3GAL6, RASSF5, PNPLA2, CCNH, CTBP1, JMJD6, ITPK1, DOT1L, MALT1, IER5L, JUNB, LRRC70, HPS1, TRIM8, ATG2A, RING1, PLEKHG2, RPL27, MPZ, RNF126,
RGS17P1, MAZ, CREBBP, ARL4C, LDB1, PHC2, SHB, AGAP9, SART1, MT-ATP6, CACTIN, PLCB3, TPBGL, ARRB2, DDX27, TPT1, AGAP3, CSK, FAM193A, ACIN1, EPN1, LMNA, RAD23A, CTDP1, CXXC5
